Organism: Homo sapiens
Source: miEAA, GO Annotations indirect mature

microRNAs (212):
hsa-let-7a-5p, hsa-let-7b-3p, hsa-let-7b-5p, hsa-let-7c-5p, hsa-let-7f-5p, hsa-let-7g-5p, hsa-miR-1-3p, hsa-miR-106a-5p, hsa-miR-106b-5p, hsa-miR-1193, hsa-miR-1228-3p, hsa-miR-1233-5p, hsa-miR-124-3p, hsa-miR-1273h-5p, hsa-miR-128-3p, hsa-miR-1294, hsa-miR-1296-5p, hsa-miR-1305, hsa-miR-133a-3p, hsa-miR-135b-5p, hsa-miR-138-5p, hsa-miR-142-3p, hsa-miR-149-3p, hsa-miR-149-5p, hsa-miR-150-5p,
hsa-miR-155-5p, hsa-miR-15b-3p, hsa-miR-16-5p, hsa-miR-17-5p, hsa-miR-1827, hsa-miR-183-5p, hsa-miR-186-3p, hsa-miR-193b-3p, hsa-miR-196a-5p, hsa-miR-197-3p, hsa-miR-1972, hsa-miR-199a-3p, hsa-miR-199b-3p, hsa-miR-200c-3p, hsa-miR-20a-5p, hsa-miR-20b-5p, hsa-miR-21-5p, hsa-miR-214-3p, hsa-miR-218-5p, hsa-miR-219b-3p, hsa-miR-221-3p, hsa-miR-223-3p, hsa-miR-224-5p, hsa-miR-23a-3p, hsa-miR-24-3p,
hsa-miR-2467-3p, hsa-miR-26a-1-3p, hsa-miR-26b-5p, hsa-miR-29a-3p, hsa-miR-29b-3p, hsa-miR-29c-3p, hsa-miR-302a-3p, hsa-miR-302b-3p, hsa-miR-302c-3p, hsa-miR-302d-3p, hsa-miR-302e, hsa-miR-302f, hsa-miR-30a-5p, hsa-miR-30b-3p, hsa-miR-30b-5p, hsa-miR-30c-1-3p, hsa-miR-30c-2-3p, hsa-miR-30c-5p, hsa-miR-30d-5p, hsa-miR-30e-5p, hsa-miR-3122, hsa-miR-3129-5p, hsa-miR-3130-5p, hsa-miR-3136-3p, hsa-miR-3178,
hsa-miR-32-3p, hsa-miR-324-3p, hsa-miR-331-3p, hsa-miR-335-5p, hsa-miR-338-3p, hsa-miR-342-3p, hsa-miR-34a-5p, hsa-miR-363-3p, hsa-miR-3650, hsa-miR-3680-3p, hsa-miR-3689a-3p, hsa-miR-3689b-3p, hsa-miR-3689c, hsa-miR-3689d, hsa-miR-370-5p, hsa-miR-372-3p, hsa-miR-373-3p, hsa-miR-374a-5p, hsa-miR-375-3p, hsa-miR-382-5p, hsa-miR-3913-5p, hsa-miR-3929, hsa-miR-421, hsa-miR-423-3p, hsa-miR-4257,
hsa-miR-4266, hsa-miR-4267, hsa-miR-4284, hsa-miR-4310, hsa-miR-4316, hsa-miR-4329, hsa-miR-4453, hsa-miR-4478, hsa-miR-4481, hsa-miR-4482-5p, hsa-miR-450a-1-3p, hsa-miR-4524a-3p, hsa-miR-4538, hsa-miR-4649-3p, hsa-miR-4650-5p, hsa-miR-4666b, hsa-miR-4668-5p, hsa-miR-4688, hsa-miR-4695-5p, hsa-miR-4722-5p, hsa-miR-4728-5p, hsa-miR-4731-5p, hsa-miR-4745-5p, hsa-miR-4747-5p, hsa-miR-4764-3p,
hsa-miR-4768-3p, hsa-miR-4779, hsa-miR-484, hsa-miR-486-3p, hsa-miR-490-3p, hsa-miR-499a-3p, hsa-miR-5008-5p, hsa-miR-500a-5p, hsa-miR-500b-3p, hsa-miR-5011-3p, hsa-miR-512-3p, hsa-miR-518a-5p, hsa-miR-5196-5p, hsa-miR-519d-3p, hsa-miR-520a-3p, hsa-miR-520b-3p, hsa-miR-520c-3p, hsa-miR-520d-3p, hsa-miR-520e-3p, hsa-miR-520g-3p, hsa-miR-520h, hsa-miR-526b-3p, hsa-miR-527, hsa-miR-545-5p, hsa-miR-548ae-3p,
hsa-miR-548ah-3p, hsa-miR-548aj-3p, hsa-miR-548am-3p, hsa-miR-548aq-3p, hsa-miR-548aw, hsa-miR-548j-3p, hsa-miR-548n, hsa-miR-548x-3p, hsa-miR-5589-5p, hsa-miR-562, hsa-miR-5682, hsa-miR-582-5p, hsa-miR-585-5p, hsa-miR-601, hsa-miR-6076, hsa-miR-6124, hsa-miR-6134, hsa-miR-615-3p, hsa-miR-6499-5p, hsa-miR-6507-5p, hsa-miR-651-3p, hsa-miR-6513-5p, hsa-miR-665, hsa-miR-671-5p, hsa-miR-6743-5p,
hsa-miR-6778-5p, hsa-miR-6779-5p, hsa-miR-6780a-5p, hsa-miR-6785-5p, hsa-miR-6788-5p, hsa-miR-6797-3p, hsa-miR-6799-5p, hsa-miR-6808-5p, hsa-miR-6814-5p, hsa-miR-6818-5p, hsa-miR-6821-5p, hsa-miR-6851-5p, hsa-miR-6867-5p, hsa-miR-6871-3p, hsa-miR-6871-5p, hsa-miR-6880-5p, hsa-miR-6883-5p, hsa-miR-6893-5p, hsa-miR-7-5p, hsa-miR-7106-5p, hsa-miR-7155-3p, hsa-miR-7157-5p, hsa-miR-7160-5p, hsa-miR-7844-5p, hsa-miR-7847-3p,
hsa-miR-7977, hsa-miR-8070, hsa-miR-877-3p, hsa-miR-885-5p, hsa-miR-887-5p, hsa-miR-888-5p, hsa-miR-9-5p, hsa-miR-92a-3p, hsa-miR-93-3p, hsa-miR-93-5p, hsa-miR-940, hsa-miR-98-5p

microRNA set: platelet formation (GO:0030220)
